actin cytoskeleton organization
Dictyostelium discoideum, Gene Ontology annotations

A process that is carried out at the cellular level which results in the assembly, arrangement of constituent parts, or disassembly of cytoskeletal structures comprising actin filaments and their associated proteins.

Identifier: GO:0030036
Synonyms: actin cytoskeleton organisation
Parent terms: is a cytoskeleton organization; is a actin filament-based process
Child terms with annotated genes: actin filament organization (154); cortical actin cytoskeleton organization (33); establishment or maintenance of actin cytoskeleton polarity (1); actomyosin structure organization (16); myosin filament organization (18)
Aspect: biological process
Evidence codes: IBA biological aspect of ancestor; IDA direct assay; IEA electronic annotation; IGI genetic interaction; IMP mutant phenotype; TAS traceable author statement

Genes annotated directly (30):
- abpC (actin binding protein): acts upstream of or within, IMP PMID:1698791 | involved in, IDA PMID:17121815; IEA
- acpA (subunit of heterodimeric actin capping protein cap32/34): involved in, TAS PMID:35583107; IEA; IBA
- acpB (subunit of heterodimeric actin capping protein cap32/34): involved in, TAS PMID:35583107; IBA
- corA (WD-40 repeat-containing protein): acts upstream of or within, IMP PMID:10098934
- DDB_G0268038 (hypothetical protein): acts upstream of or within, IMP PMID:27791032
- DDB_G0276395 (Arf GTPase activating protein): acts upstream of or within, IGI with DDB_G0279649 PMID:20062541 | involved in, IBA
- DDB_G0279649 (Arf GTPase activating protein): acts upstream of or within, IGI with DDB_G0276395 PMID:20062541; IMP PMID:23264736 | involved in, IBA
- DDB_G0283827 (WASP-related protein): involved in, IMP PMID:32524343
- DDB_G0284065 (RapGAP/RanGAP domain-containing protein): acts upstream of or within, IMP PMID:24513283
- frmA (FERM domain-containing protein): acts upstream of or within, IMP PMID:18349074 | involved in, IBA; IEA
- myoA (class I myosin): acts upstream of or within, IGI with myoB PMID:8522584 | involved in, IEA
- myoB (class I myosin): involved in, IGI with myoA, myoC PMID:8522584; IEA
- myoC (class I myosin): acts upstream of or within, IGI with myoB PMID:8522584 | involved in, IEA
- ndkC-1 (NDP kinase): involved in, IDA PMID:8816286
- ndkC-2 (NDP kinase): involved in, IDA PMID:8816286
- pikA (phosphatidylinositol-4,5-diphosphate 3-kinase): acts upstream of or within, IGI with pikB PMID:9405319
- pikB (phosphatidylinositol-4,5-diphosphate 3-kinase): acts upstream of or within, IGI with pikA PMID:9405319
- rab8A (Rab GTPase): acts upstream of or within, IMP PMID:15289548
- rasC (Ras GTPase): acts upstream of or within, IMP PMID:15878331
- rdiA (hypothetical protein): acts upstream of or within, IMP PMID:12198156
- rgaA (IQGAP-related protein): involved in, IMP PMID:9739079
- rps4 (40S ribosomal protein S4): acts upstream of or within, IMP PMID:22363460
- scrA (hypothetical protein): involved in, IEA; IBA
- secG (Arf guanyl-nucleotide exchange factor): acts upstream of or within, IMP (part of response to cAMP) PMID:23564751
- sglA (S1P lyase): acts upstream of or within, IMP PMID:15476260 | involved in, IMP PMID:11566853
- shkA (SH2 domain-containing protein): acts upstream of or within, IMP PMID:11274054
- spkA-1 (ARK family protein kinase): acts upstream of or within, IMP PMID:14593072
- spkA-2 (ARK family protein kinase): acts upstream of or within, IMP PMID:14593072
- talB (hypothetical protein): involved in, IBA; IEA
- xacA (RhoGAP domain-containing protein): acts upstream of or within, IMP (part of establishment or maintenance of cell polarity; part of cleavage furrow formation) PMID:11285226

Genes annotated directly: involved in, IEA (21):
arcA, corB, gefV, forH, DDB_G0288895, myoK, gefL, talA, DDB_G0284997, myoF, DDB_G0274695, forF, arcB, forD, forE, abpE-1, myoD, forA, forB, myoE, abpE-2

Genes annotated directly: involved in, IBA (12):
abpD ctxA DDB_G0276317 DDB_G0280015 DDB_G0288323 DDB_G0294557 DDB_G0275337 abpA DDB_G0282287 ctxB DDB_G0272472 frmC

Further genes annotated to more specific terms (156):
proA, comA, forG, rac1A, DDB_G0267974, racN, dymA, DDB_G0271676, DDB_G0267588, efaAII, ponA, mlcE, ampA, racJ, myoG, csaA, vilD, pkbA, myoH, gnrB, DDB_G0289033, racL, arcC, gxcB, racI,
ak1, abpB, efaAI, myoI, limE, elmoD, mhkB, hatA, mgp1, forC, vilC, racH, pten, DDB_G0271812, ctnA, phr2AB, racA, forJ, DDB_G0272811, mhcA, cofC-2, DDB_G0283355, epnA, racC, racD,
srfA, fimA, arcD, racG, cbpB, racP, elmoE, vasP, DDB_G0281049, racQ, proB, DDB_G0292664, fimD, chcA, racF2, DDB_G0288569, vilA, myoJ, rasS, gnrA, pakA, mhkD, gcA, myoM, DDB_G0269824,
cofB, sgcA, rasB, limD1, rab21, acaA, cofE, limC, pakD, gnrC, gpbA, enlA, dwwA, DDB_G0284167, DDB_G0282859, cofA, cnrN, racF1, DDB_G0283441, aarA, wasA, racE, DDB_G0290305, elmoA, cofD-2,
DDB_G0267948, rapA, racO, vilB, mhkA, wipA, rac1C, rac1B, arpB, frpA, elmoC, nhe1, lvsA, cofD-1, limF, DDB_G0292878, hatC, vinA, rasG, DAip1, mlcR, pho2A, pppA, DDB_G0275731, DDB_G0293708,
hipA, dlpA, efa1B, sadA, twfA, cofF, DDB_G0284957, dlpB, arcE, sevA, hatB, phdA, hspc300, phg2, napA, docD, gapA, gpaB, cap, proC, gefB, mhkC, racB, rapgapB, DDB_G0290575,
gemA, vwkA, cofC-1, kif5, arpC, racM
